Organism: Macaca mulatta
Source: Gene Ontology annotations
Aspect: molecular function
Evidence codes: IEA electronic annotation

Genes annotated directly (1):
- SLC27A2 (solute carrier family 27 member 2): enables, IEA

GO term: pristanate-CoA ligase activity
Catalysis of the reaction: ATP + pristanate + CoA = AMP + diphosphate + pristanoyl-CoA.
Identifier: GO:0070251
Synonyms: pristanate:CoA ligase (AMP-forming); pristanoyl-CoA ligase activity
Parent terms: is a CoA-ligase activity
